hsa-miR-1224-3p
Homo sapiens, Harmonizome dataset TargetScan Predicted Conserved microRNA Targets

Link: http://www.targetscan.org/cgi-bin/targetscan/vert_70/targetscan.cgi?mirg=hsa-miR-1224-3p
Set type: microRNA
Association: target gene-microRNA associations predicted using conserved miRNA seed sequences
Measurement: association by computational motif search

Genes (245):
NOL4L, CDC42BPA, HECTD1, TIMM17A, UNC13C, PTGER3, OTX1, CYB561D1, RSRP1, ZBTB6, GJA5, SKAP2, ANKRD34A, VPS4A, RXFP3, HM13, ATF6B, GPKOW, VIPAS39, BRAP, IPPK, VAMP1, RNF41, GDI1, KMT2B,
SORT1, PTGFRN, FGF12, NAB1, SPATA31F1, PHC1, TNRC6B, RTL6, DGCR2, PLRG1, STMN4, ASIC2, NODAL, CREBZF, THOC5, CACNG7, ELMOD3, U2SURP, GLP1R, BSN, UBTF, NAT9, BRI3, BORCS6, RELT,
DEPDC5, AHCY, MYO1C, LIMK1, TMEM178B, SBNO1, PIP4K2C, POU3F1, ACP7, LHX1, GRIN2B, PPP1R1B, LETMD1, PER1, OTUD5, POGK, DEDD2, ZNF862, GATAD2B, TOMM34, EFNB1, NPAS4, RNF5, ADCY6, POU2F1,
PTBP2, KPNA6, WDR82, BCL2L2, TMEM107, ARL3, C6orf132, CISD3, PGP, MMP16, IER5L, OTUB2, NR4A2, MYBPC1, SLC38A12, CACNG8, RUSF1, SCD, LRRTM3, PGM5, TMEM229B, ORC4, NT5C2, TTYH2, MSTO1,
BACE1, MTURN, ASH1L, PLCXD3, SYT13, PLEKHG1, TSC22D2, CDKL2, MMP9, ETV1, ZNF629, OVOL1, KCNK15, KIAA0930, NALF2, FAM131C, RAPGEFL1, ABTB3, WDR5, RNF121, LMX1A, PRDM4, MTREX, AMBRA1, UBE2E1,
ZNF362, SRSF1, NEURL1B, TAOK2, ETS1, CTNS, FXR2, DNAJB2, WTAP, TEAD2, JPT2, CRY2, TSPOAP1, PIP5K1A, CA7, CSNK2A1, INO80D, HOXB9, TRAPPC6A, TMEM150C, SRGAP3, ZFHX2, HES7, COL1A1, CCR5,
RPS6KA3, GRID1, ZNF740, FZD4, XPR1, AGO1, GRB2, PCDH1, PPP1R16B, NRARP, SECISBP2L, KCTD5, DCC, SZRD1, FXR1, SEMA4G, BBC3, RACGAP1, PRCD, THRB, ELK1, RTL10, SUFU, EIF4E3, SRRM2,
NR2C2, DERL1, NFAM1, NREP, KCTD17, MPP2, SMARCD1, SNAI1, WIPF2, HMGA1, LRRC55, GAB1, ATP6AP1, PPP1R12C, FASN, ELAVL3, UNC5C, EFEMP2, PHB1, GDNF, FOXD2, DPYSL3, TIMELESS, ZNF385A, PDGFB,
SYT7, AKT1S1, SYNJ2BP, KIRREL1, JPH4, CASK, GIT1, PIANP, TNPO3, ARID3A, PDE4A, OTUD7B, SESTD1, RXRA, EDNRB, SYNM, HOXB13, CNIH2, SLCO2A1, LIF, WIZ, RPRM, ZC3H7B, DCBLD2, CELSR1,
BCL9L, AFF2, NXF1, MIEF1, AEN, EDEM1, BCL11B, CUX1, LPP, NFIX, MXD4, PLEKHA6, TET3, CNP, LGALS8, RIC3, MEX3A, CALU, KIF3B, ZNF275
